# acquired immunodeficiency syndrome

Organism: Rattus norvegicus
Source: Rat Genome Database disease ontology annotations
Evidence codes: ISO sequence orthology

A Human immunodeficiency virus infectious disease that results in reduction in the numbers of CD4-bearing helper T cells below 200 per microliter of blood or 14% of all lymphocytes thereby rendering the subject highly vulnerable to life-threatening infections and cancers, has material basis in Human immunodeficiency virus 1 (Lentivirus humimdef1) or Human immunodeficiency virus 2 (Lentivirus humimdef2), which are transmitted by sexual contact, transmitted by transfer of blood, semen, vaginal fluid, pre-ejaculate, or breast milk, transmitted by congenital method, and transmitted by contaminated needles. Opportunistic infections are common in people with AIDS.

Genes annotated directly (24):
- Tnfrsf1a (TNF receptor superfamily member 1A): ISO PMID:8548330
- Kir3dl1 (killer cell immunoglobulin like receptor, three Ig domains and long cytoplasmic tail 1): severity, ISO PMID:29461980
- Cd8a (CD8 subunit alpha): ISO PMID:16873198
- Cd68 (Cd68 molecule): ISO PMID:16873198
- Ccl4 (C-C motif chemokine ligand 4): ISO PMID:16773571
- Ncr1 (natural cytotoxicity triggering receptor 1): ISO PMID:27382604
- Ncr3 (natural cytotoxicity triggering receptor 3): ISO PMID:27382604
- Bst2 (bone marrow stromal cell antigen 2): ISO PMID:26885809
- Arhgap44 (Rho GTPase activating protein 44): disease progression, ISO PMID:21107268; ISO PMID:28069446
- Il2 (interleukin 2): ISO from CTD PMID:9861562
- Tnfrsf1b (TNF receptor superfamily member 1B): ISO PMID:8548330
- Abcb1a (ATP binding cassette subfamily B member 1A): treatment, ISO PMID:23372834; ISO PMID:24517233
- Vdr (vitamin D receptor): ISO from GAD PMID:15118671
- RT1-CE16 (RT1 class I, locus CE16): susceptibility, ISO PMID:19030725
- Igf2 (insulin-like growth factor 2): ISO PMID:11232005
- RT1-CE15 (RT1 class I, locus CE15): susceptibility, ISO PMID:19030725
- Ercc2 (ERCC excision repair 2, TFIIH core complex helicase subunit): susceptibility, ISO PMID:20127180
- Tnf (tumor necrosis factor): ISO PMID:8548330
- Ifng (interferon gamma): ISO from ClinVar; ISO from CTD PMID:9612607
- Cd4 (Cd4 molecule): ISO PMID:16873198
- Cd209d (CD209d molecule): disease progression, ISO PMID:17530998
- Cd40lg (CD40 ligand): treatment, ISO PMID:9499800
- Ifna1 (interferon, alpha 1): ISO from CTD PMID:9612607
- Ido1 (indoleamine 2,3-dioxygenase 1): ISO PMID:32369456

Further genes annotated to more specific terms (22):
- Adrb2 (adrenoceptor beta 2)
- Agtr1a (angiotensin II receptor, type 1a)
- Agtr2 (angiotensin II receptor, type 2)
- Bcl2 (BCL2, apoptosis regulator)
- Egf (epidermal growth factor)
- Epo (erythropoietin)
- Gc (vitamin D binding protein)
- Hp (haptoglobin)
- Il1b (interleukin 1 beta)
- Insr (insulin receptor)
- Irs1 (insulin receptor substrate 1)
- Klrk1 (killer cell lectin like receptor K1)
- Mtor (mechanistic target of rapamycin kinase)
- Myh9 (myosin, heavy chain 9)
- Nefl (neurofilament light chain)
- Notch4 (notch receptor 4)
- Nphs1 (NPHS1 adhesion molecule, nephrin)
- Npy (neuropeptide Y)
- Oprm1 (opioid receptor, mu 1)
- Pdgfb (platelet derived growth factor subunit B)
- Slc6a4 (solute carrier family 6 member 4)
- Tnfrsf8 (TNF receptor superfamily member 8)

Identifier: DOID:635
Synonyms: acquired immune deficiency; Acquired Immune Deficiency Syndrome; Acquired Immuno Deficiency Syndrome; Acquired Immunodeficiency Syndromes; acquired immuno-deficiency syndromes; acquired immunologic deficiency syndrome
Parent terms: is a human immunodeficiency virus infectious disease; is a Slow Virus Diseases
Child terms with annotated genes: AIDS-Related Opportunistic Infections (3); AIDS-Related Complex (1); AIDS Dementia Complex (11); AIDS-Associated Nephropathy (8)
